# Cbx3 (chromobox 3) (part 2 of 2)

Organism: Mus musculus
Source: TFLink, small- and large-scale evidence

Targets, continued:
Mrs2, Mrtfa, Mrto4, Msh2, Msi2, Msl2, Msl3l2, Msrb1, Mta2, Mtarc1, Mtch2, Mtcl1, Mterf1a, Mterf1b, Mterf2, Mterf4, Mtf2, Mtg1, Mthfd2l, Mthfsl, Mtif3, Mtln, Mtmr10, Mtmr12, Mtmr2,
Mtmr4, Mtmr6, Mtmr9, Mtor, Mtr, Mtres1, Mtrex, Mtrf1l, Mtus2, Mtx3, Mutyh, Mvd, Mvk, Mxd3, Mxi1, Mycbp, Mycbp2, Mycl, Myh10, Myl12a, Myl4, Mylip, Mynn, Myo10, Myo1h,
Myo5a, Myo6, Myo9b, Myrf, Mysm1, Mzt1, N4bp1, N4bp2l1, N4bp2l2, N4bp3, Naa12, Naa15, Naa16, Naa30, Naa40, Naa50, Nabp2, Nacc2, Nadk, Naf1, Nagk, Nagpa, Nans, Nap1l4, Nap1l5,
Napa, Napepld, Napg, Naprt, Napsa, Nasp, Nat10, Nbea, Ncam1, Ncam2, Ncapd2, Ncapg2, Ncaph, Ncbp2, Ncbp2as2, Ncbp3, Nck1, Nckipsd, Ncmap, Ncoa5, Ncoa6, Ncor2, Ndel1, Ndfip1, Ndfip2,
Ndor1, Ndrg1, Ndrg3, Ndufa10, Ndufa12, Ndufa13, Ndufa2, Ndufa3, Ndufa5, Ndufaf1, Ndufaf3, Ndufaf5, Ndufaf8, Ndufb11, Ndufb3, Ndufb5, Ndufb6, Ndufb7, Ndufb9, Ndufc1, Ndufc2, Ndufs2, Ndufs3, Ndufs4, Ndufs7,
Ndufv1, Ndufv2, Necab1, Necab3, Necap1, Necap2, Nectin2, Nedd4, Nedd8, Neil3, Nek3, Nek4, Nek7, Nek9, Neurl4, Neurod4, Nfat5, Nfatc2, Nfe2l1, Nfic, Nfil3, Nfix, Nfkb2, Nfkbia, Nfkbil1,
Nfkbiz, Nfu1, Nfx1, Nfyb, Nhlrc3, Nhsl1, Nif3l1, Nifk, Nipbl, Nipsnap2, Nipsnap3b, Nkap, Nkiras1, Nkiras2, Nktr, Nle1, Nlgn2, Nlrx1, Nmd3, Nme1, Nme5, Nme6, Nmnat1, Nmt1, Nnat,
Nnt, Noa1, Noazfp, Noc2l, Nod1, Nodal, Nol10, Nol11, Nol12, Nol3, Nol6, Nol8, Nolc1, Nomo1, Nono, Nop10, Nop53, Nop56, Nop58, Notum, Npc1, Npc2, Npcd, Npdc1, Nphp4,
Nploc4, Npm1, Nppb, Nprl3, Nptn, Nptx2, Nptxr, Npy, Npy1r, Nr1h2, Nr1h3, Nr4a1, Nr4a2, Nrarp, Nras, Nrbf2, Nrdc, Nrep, Nrip3, Nsa2, Nsd1, Nsf, Nsfl1c, Nsl1, Nsmce1,
Nsmce3, Nsrp1, Nsun2, Nsun4, Nsun5, Nsun6, Nt5c3, Nt5c3b, Nt5dc1, Nt5m, Ntan1, Ntn3, Nuak1, Nub1, Nubpl, Nucleolin, Nudcd1, Nudt1, Nudt16, Nudt18, Nudt4, Nudt9, Nuf2, Nufip2, Nup153,
Nup188, Nup214, Nup35, Nup37, Nup54, Nup85, Nup88, Nupr1, Nus1, Nusap1, Nutf2, Nvl, Nxf1, Nxpe2, Nxt1, Nxt2, Oard1, Oat, Oaz2, Obsl1, Ociad1, Ocrl, Odad1, Odad4, Odf2,
Odr4, Oga, Ogdh, Ogfod3, Ogfr, Ogg1, Ogt, Oip5, Ola1, Oma1, Opa1, Opa3, Ophn1, Oplah, Orai2, Orai3, Orc4, Orc5, Ormdl2, Ormdl3, Osbpl2, Osbpl3, Osbpl5, Oscar, Oser1,
Otub1, Otud5, Otud6b, Otulin, Otx1, Oxa1l, Oxsr1, P2rx3, P2rx6, P3h1, Pabir2, Pabpc1, Pabpc4, Pacrgl, Pacs2, Padi4, Paf1, Pafah1b3, Pafah2, Pag1, Pagr1b, Paip2, Pak1ip1, Pak3, Pakap,
Palb2, Pals2, Pam16, Pan2, Pan3, Pank4, Papola, Paqr4, Pard3, Pard6b, Parn, Parp12, Parp2, Parp3, Parp4, Parpbp, Pars2, Pask, Patl1, Patz1, Pax5, Pax6, Pax7, Paxbp1, Paxip1,
Pbk, Pbrm1, Pbx3, Pcbp1, Pcbp2, Pcbp3, Pccb, Pcdhgc3, Pcf11, Pcid2, Pcif1, Pclaf, Pcm1, Pcmt1, Pcna, Pcnx4, Pctp, Pcyt1a, Pcyt2, Pdap1, Pdcd2, Pdcd4, Pdcd7, Pdcl, Pde4d,
Pde4dip, Pde5a, Pde7a, Pde8a, Pdgfa, Pdgfrl, Pdia3, Pdia4, Pdia6, Pdik1l, Pdk1, Pdk2, Pdlim7, Pdpk1, Pdrg1, Pdss1, Pdss2, Pdxdc1, Pdzd11, Pdzd7, Pdzd9, Peak1, Pear1, Pebp1, Peds1,
Pef1, Peli1, Pelp1, Pemt, Pepd, Pepf, Pes1, Pet117, Pex1, Pex10, Pex11b, Pex12, Pex14, Pex19, Pex26, Pex3, Pex7, Pfas, Pfdn5, Pfkfb4, Pfkm, Pfn2, Pgam1, Pgam5, Pgap2,
Pgap3, Pgbd5, Pggt1b, Pgk1, Pglyrp1, Pgrmc1, Pgrmc2, Pgs1, Phactr4, Phb2, Phf12, Phf19, Phf20, Phf21a, Phf23, Phf3, Phf7, Phip, Phkb, Phkg1, Phlda1, Phlda3, Phldb1, Phlpp1, Phospho2,
Phpt1, Phrf1, Pi4kb, Pias1, Pick1, Pierce2, Piga, Pigc, Pigf, Pigh, Pigl, Pigm, Pigq, Pigyl, Pih1d1, Pik3c2a, Pik3c3, Pik3cb, Pik3cd, Pik3ip1, Pik3r2, Pik3r4, Pim2, Pim3, Pink1,
Pip5k1c, Pisd, Pitpnm1, Pitx3, Pja1, Pkia, Pkn3, Pkp4, Pla1a, Pla2g12a, Plag1, Plagl1, Plcd3, Plcg1, Plch1, Plcxd2, Plec, Plekha4, Plekha7, Plekhf2, Plekhg2, Plekhg4, Plekhg5, Plekhh1, Plekhh3,
Plin3, Plk1, Plk2, Plk4, Plod1, Plod3, Plpp1, Pls1, Pls3, Plscr1, Plscr3, Plxna3, Pmf1, Pmm2, Pmpca, Pmpcb, Pnkd, Pnpla1, Pnrc1, Pnrc2, Poc1b, Podxl2, Pofut2, Pofut4, Pogk,
Poglut1, Pogz, Polb, Pold1, Pold2, Poldip3, Pole2, Pole3, Polg, Polg2, Polh, Polr1a, Polr1b, Polr1g, Polr2a, Polr2e, Polr2h, Polr2j, Polr2m, Polr3a, Polr3b, Polr3d, Polr3e, Polr3f, Polr3gl,
Polr3h, Polrmt, Pom121, Pomgnt1, Pon2, Pou2f1, Pou2f2, Pou4f1, Ppa1, Ppan, Ppara, Ppfia3, Ppfibp2, Ppid, Ppie, Ppif, Ppig, Ppih, Ppil3, Ppip5k1, Ppm1a, Ppm1b, Ppm1d, Ppm1g, Ppm1j,
Ppm1k, Ppp1cc, Ppp1r10, Ppp1r11, Ppp1r12a, Ppp1r12b, Ppp1r13l, Ppp1r14a, Ppp1r14b, Ppp1r15a, Ppp1r18, Ppp1r37, Ppp1r7, Ppp1r8, Ppp1r9a, Ppp1r9b, Ppp2ca, Ppp2cb, Ppp2r3a, Ppp2r3d, Ppp2r5a, Ppp2r5d, Ppp3ca, Ppp3cb, Ppp3r1,
Ppp4c, Ppp4r2, Ppp4r3a, Ppp4r3b, Ppp6c, Ppp6r1, Ppp6r3, Ppt2, Ppwd1, Prc1, Prcc, Prdm16, Prdm2, Prdm4, Prdx1, Prdx6, Prelid3b, Prep, Prickle2, Prim1, Prkaa1, Prkab1, Prkab2, Prkaca, Prkag2,
Prkar1b, Prkca, Prkci, Prkcz, Prkn, Prl3c1, Prmt2, Prmt3, Prmt5, Prn, Prnp, Proser1, Prpf18, Prpf38b, Prpf39, Prpf4, Prpf4b, Prpf6, Prps1, Prpsap1, Prr11, Prr14, Prr14l, Prr3, Prr5,
Prrc1, Prrc2a, Prrc2c, Prss36, Prss48, Prune1, Psd4, Psen2, Psenen, Psip1, Pskh1, Psma3, Psma5, Psmb1, Psmb2, Psmb4, Psmb5, Psmb6, Psmc2, Psmd2, Psmd3, Psmd4, Psmd6, Psme4, Psmf1,
Psmg1, Psmg2, Psmg3, Ptbp1, Ptbp3, Ptcd1, Ptcd2, Ptcd3, Pten, Ptges2, Ptgr3, Ptk7, Ptma, Ptov1, Ptp4a1, Ptp4a2, Ptpa, Ptpdc1, Ptpn11, Ptpn12, Ptpn14, Ptpn21, Ptpn3, Ptpn7, Ptprs,
Ptpru, Pts, Pttg1ip, Pum2, Pum3, Pura, Purb, Pwp1, Pwwp2a, Pwwp2b, Pxdc1, Pxk, Pycr2, Pygo2, Pyroxd1, Qars1, Qki, Qrich1, Qser1, Qtgal, Qtman, Qtrt1, R3hcc1, Rab12, Rab13,
Rab1b, Rab21, Rab26, Rab29, Rab2b, Rab30, Rab34, Rab37, Rab39a, Rab39b, Rab3a, Rab3gap1, Rab43, Rab5c, Rab7, Rabgap1l, Rabggta, Rabggtb, Rabif, Rabl2, Rabl6, Rac3, Rack1, Rad1, Rad23a,
Rad51, Rad51c, Rad51d, Rad54b, Rad54l, Rad54l2, Rad9a, Radil, Rae1, Raet1e, Raf1, Rala, Ralbp1, Ralgapb, Ralgds, Ralgps1, Raly, Ramac, Ramacl, Ran, Ranbp9, Rangap1, Rap1a, Rap1gap, Rap1gds1,
Rap2a, Rapgef1, Rapgef3, Rarg, Rars1, Rasa2, Rasal1, Rasef, Rasgef1b, Rassf10, Rassf3, Rassf5, Rassf8, Raver1, Raver2, Rb1, Rbak, Rbbp4, Rbbp5, Rbbp6, Rbbp7, Rbbp9, Rbis, Rbl1, Rbl2,
Rbm10, Rbm12, Rbm15b, Rbm17, Rbm19, Rbm25, Rbm26, Rbm33, Rbm34, Rbm38, Rbm4, Rbm45, Rbm48, Rbm8a, Rbms2, Rbmx2, Rbmxl2, Rbpjl, Rbpms, Rbsn, Rc3h1, Rc3h2, Rcbtb2, Rcc1, Rchy1,
Rcn2, Rcor2, Rcor3, Rdh10, Rdh14, Rdm1, Rdx, Recql4, Rela, Reps1, Reps2, Rer1, Rerg, Retsat, Rev1, Rexo4, Rfc3, Rfc4, Rfc5, Rfesd, Rffl, Rfk, Rft1, Rfx3, Rfxap,
Rgcc, Rgs12, Rgs9, Rhbdf1, Rheb, Rhob, Rhobtb2, Rhoc, Rhot1, Ribc1, Ribc2, Ric8b, Rif1, Rigi, Rims2, Rint1, Riok2, Riox1, Riox2, Ripk1, Ripor3, Ripply3, Rit1, Rmc1, Rmdn3,
Rmnd5a, Rmnd5b, Rnase1, Rnase4, Rnaseh2b, Rnasek, Rnf10, Rnf11, Rnf114, Rnf123, Rnf125, Rnf128, Rnf135, Rnf157, Rnf166, Rnf169, Rnf187, Rnf19b, Rnf216, Rnf220, Rnf24, Rnf32, Rnf38, Rnf40, Rnf44,
Rnf6, Rnf7, Rnh1, Rnmt, Rnps1, Ro60, Rock1, Rock2, Rogdi, Rorc, Rp2, Rpa1, Rpain, Rpe, Rpf1, Rpgr, Rpl10a, Rpl11, Rpl13, Rpl13a, Rpl15, Rpl18, Rpl18a, Rpl22, Rpl22l1,
Rpl23, Rpl23a, Rpl24, Rpl26, Rpl27, Rpl28, Rpl29, Rpl31, Rpl32, Rpl34, Rpl36, Rpl36a, Rpl37a, Rpl4, Rpl41, Rpl6, Rpl7, Rpl7a, Rpl7l1, Rpl8, Rpl9, Rplp0, Rplp2, Rpn2, Rpp14,
Rpp30, Rprd1b, Rprd2, Rps10, Rps12, Rps14, Rps15, Rps17, Rps18, Rps19, Rps19bp1, Rps2, Rps20, Rps21, Rps23, Rps24, Rps26, Rps27, Rps27a, Rps27l, Rps29, Rps3, Rps6ka3, Rps6ka5, Rps6kc1,
Rps8, Rptor, Rpusd4, Rragc, Rras, Rrbp1, Rrm1, Rrn3, Rrp15, Rrp1b, Rrp36, Rrp7a, Rrp9, Rrs1, Rsbn1, Rsf1, Rsph3a, Rsph3b, Rsrc1, Rsrc2, Rsrp1, Rsu1, Rtel1, Rtkn2, Rtl6,
Rubcn, Rufy1, Rufy2, Rufy3, Rusc1, Ruvbl1, Ruvbl2, Rxrb, Rxylt1, Rybp, S100a10, S100a3, S100pbp, S1pr5, Saal1, Sack1e, Sacm1l, Safb2, Sall4, Samd10, Samd14, Samd4, Sap30, Sar1a, Sar1b,
Sars2, Sart3, Sass6, Satb1, Satb2, Saxo5, Saxo6, Sbds, Sbf1, Sbf2, Scaf1, Scaf11, Scamp3, Scamp4, Scand1, Scara5, Scd1, Scg2, Scg3, Scgb1c1, Sclt1, Scly, Scmh1, Scn1a, Scn2a,
Scn3a, Scnm1, Scnn1g, Sco2, Scp2, Scrib, Scrt1, Scyl3, Sdad1, Sdc2, Sdf2, Sdf4, Sdha, Sdhaf2, Sdhaf3, Sdhb, Sdhc, Sdk1, Sec11a, Sec13, Sec16a, Sec22a, Sec22b, Sec22c, Sec23b,
Sec23ip, Sec24a, Sec24b, Sec61a2, Sec61b, Sec63, Secisbp2, Selenbp1, Selenoh, Selenoi, Selenok, Selenom, Selenos, Sema3b, Sema6a, Senp6, Senp7, Sephs1, Sephs2, Septin11, Septin9, Serac1, Serf1, Serf2, Serinc1,
Serinc4, Serpine1, Sertad2, Setd1a, Setd1b, Setd2, Setd3, Setd5, Setd6, Setdb2, Sez6, Sf1, Sf3a1, Sf3a3, Sf3b1, Sf3b4, Sfi1, Sfn, Sfpq, Sfr1, Sfswap, Sft2d2, Sfxn4, Sfxn5, Sgce,
Sgms1, Sgms2, Sgo2, Sgpl1, Sgpp1, Sgta, Sh2b1, Sh2b3, Sh2d6, Sh3bgrl2, Sh3bp2, Sh3bp4, Sh3bp5, Sh3glb1, Sh3glb2, Sh3rf3, Shank3, Sharpin, Shb, Shc1, Shc4, Shcbp1, Shcbp1l, Shisa5, Shmt1,
Shoc2, Shox2, Shroom3, Siah1a, Sigmar1, Sik3, Sil1, Sin3b, Sipa1, Sipa1l1, Sir2l1, Sirt1, Sirt2, Sirt4, Sirt6, Sirt7, Six1, Ska2, Ski, Skic8, Skil, Skp1, Slc10a3, Slc10a7, Slc12a2,
Slc12a4, Slc12a6, Slc15a4, Slc16a1, Slc17a9, Slc20a1, Slc25a12, Slc25a14, Slc25a25, Slc25a26, Slc25a28, Slc25a29, Slc25a3, Slc25a32, Slc25a35, Slc25a40, Slc25a45, Slc25a5, Slc25a51, Slc25a53, Slc26a6, Slc27a2, Slc29a3, Slc2a12, Slc2a3,
Slc2a4, Slc30a5, Slc30a9, Slc31a1, Slc33a1, Slc35a1, Slc35a2, Slc35a3, Slc35a4, Slc35b1, Slc35d3, Slc35e2, Slc35e3, Slc35f5, Slc35g1, Slc36a1, Slc38a2, Slc38a6, Slc38a9, Slc39a10, Slc39a13, Slc39a6, Slc39a7, Slc48a1, Slc4a3,
Slc5a6, Slc5a9, Slc68a2, Slc6a20a, Slc6a21, Slc6a8, Slc72a1, Slc75a1, Slc7a7, Slc7a9, Slc8b1, Slc9a1, Slc9d1, Slf1, Slirp, Slit2, Slitrk5, Slmap, Slu7, Slx4, Smad1, Smad2, Smad4, Smad5, Smad7,
Smap1, Smarca5, Smarcb1, Smarcc2, Smarcd1, Smarcd2, Smarcd3, Smc1b, Smc2, Smc3, Smdt1, Smg5, Smg6, Smg7, Smg8, Smg9, Smim12, Smim13, Smim14, Smim18, Smim19, Smim45, Smim7, Smndc1, Smpd3,
Smpdl3b, Smurf1, Smyd4, Snap47, Snapc1, Snapc3, Snapc5, Snd1, Sned1, Snf8, Snip1, Snrk, Snrnp200, Snrnp27, Snrnp48, Snrpa, Snrpa1, Snrpb, Snrpd3, Snrpe, Snrpf, Snrpn, Snta1, Sntb1, Snurf,
Snx1, Snx15, Snx18, Snx19, Snx24, Snx5, Snx8, Snx9, Soat1, Socs1, Socs3, Socs4, Sod1, Son, Sorl1, Sox12, Sox4, Sp1, Sp2, Sp3, Spaca6, Spag7, Spata17, Spata2, Spata22,
Spata3, Spata33, Spata9, Spcs1, Spdl1, Spdye4b, Spef1, Spef1l, Spg11, Sphk2, Spint4, Spmip7, Spns1, Spop, Spopl, Sppl2a, Sprr1a, Spry1, Spsb4, Spta1, Sptan1, Sptbn1, Sptssa, Sqle, Sqstm1,
Sra1, Srbd1, Srd5a1, Srebf1, Srek1ip1, Srf, Srfbp1, Srgap1, Srgap2, Srpk3, Srpra, Srrd, Srrm1, Srrm2, Srrm3, Srsf10, Srsf11, Srsf2, Srsf3, Srsf4, Srsf7, Ss18l2, Ssb, Ssbp2, Ssbp3,
Ssc5d, Ssh2, Ssna1, Ssr4, Ssrp1, St6gal1, St6galnac2, St6galnac3, St6galnac6, St7, St7l, Stag2, Stag3, Stard3, Stard9, Stat3, Stat5a, Stau1, Stim2, Stip1, Stk11, Stk16, Stk38, Stk38l, Stk40,
Stn1, Stom, Stoml2, Ston1, Stpg2, Stra6, Stradb, Strn4, Stum, Stx11, Stx12, Stx16, Stx18, Stx5a, Stx8, Stxbp5l, Styk1, Sub1, Sucla2, Suclg1, Suds3, Sugct, Sulf2, Sumf1, Sumf2,
Sumo2, Sun1, Sun2, Supt16, Supv3l1, Surf6, Suz12, Svop, Swt1, Syde2, Syk, Sympk, Syn3, Syncrip, Syngap1, Syngr4, Synm, Synpo, Synrg, Syp, Syt14, Syt2, Syt7, Syt8, Tab1,
Tab3, Tacc3, Taco1, Tacr2, Tada2b, Tada3, Taf10, Taf13, Taf1b, Taf1c, Taf1d, Taf4b, Taf8, Tagln2, Tanc1, Tanc2, Tank, Taok1, Taok3, Tap2, Tapbp, Tapt1, Tarbp2, Tardbp, Tars3,
Tas2r137, Tasor, Tatdn1, Tatdn3, Tax1bp1, Taz, Tbc1d10b, Tbc1d13, Tbc1d14, Tbc1d15, Tbc1d19, Tbc1d23, Tbc1d24, Tbc1d25, Tbc1d4, Tbc1d5, Tbc1d7, Tbcc, Tbcd, Tbce, Tbcel, Tbk1, Tbl1x, Tbp, Tbx3,
Tbxa2r, Tcam1, Tcea1, Tceal9, Tcerg1, Tcf12, Tcf15, Tcf3, Tcf4, Tcf7l2, Tchp, Tcp11l1, Tcta, Tcte2, Tdh, Tdp2, Tdrd1, Tdrd3, Tdrd7, Tdrkh, Tecpr2, Tefm, Ten1, Tenm4, Tent2,
Tent4b, Tepsin, Terb1, Terf1, Tesmin, Tex10, Tex12, Tex14, Tex15, Tex19.1, Tex2, Tex261, Tex46, Tfcp2, Tfcp2l1, Tfe3, Tfeb, Tfg, Tfrc, Tgds, Tgfb3, Tgfbr1, Tgif1, Tgif2, Tgm2,
Tgs1, Thap11, Thap12, Thap3, Thbs1, Them4, Them6, Thg1l, Thnsl1, Thoc7, Thra, Thrap3, Thumpd2, Tial1, Ticrr, Tigd3, Timeless, Timm10, Timm22, Timm44, Timm50, Timm9, Timp1, Timp2, Timp3,
Timp4, Tinf2, Tiparp, Tirap, Tjp2, Tk2, Tlcd2, Tle1, Tle3, Tle4, Tlk2, Tln2, Tlx3, Tm2d1, Tm9sf1, Tm9sf2, Tm9sf4, Tma16, Tma7, Tmbim1, Tmbim4, Tmc5, Tmc6, Tmcc1, Tmcc2,
Tmco1, Tmed1, Tmed2, Tmed3, Tmem101, Tmem106a, Tmem106c, Tmem109, Tmem120b, Tmem126b, Tmem127, Tmem129, Tmem130, Tmem131, Tmem131l, Tmem135, Tmem143, Tmem14c, Tmem156, Tmem161b, Tmem164, Tmem167b, Tmem169, Tmem170, Tmem176a,
Tmem176b, Tmem185a, Tmem19, Tmem191, Tmem198, Tmem201, Tmem203, Tmem220, Tmem222, Tmem223, Tmem240, Tmem248, Tmem25, Tmem259, Tmem260, Tmem270, Tmem33, Tmem35a, Tmem39a, Tmem39b, Tmem40, Tmem41b, Tmem51, Tmem52, Tmem63a,
Tmem64, Tmem65, Tmem68, Tmem79, Tmem80, Tmem87b, Tmem9, Tmem94, Tmem97, Tmpo, Tmprss11e, Tmsb10, Tmt1a, Tmtc2, Tmx2, Tnfaip2, Tnfrsf12a, Tnfrsf21, Tnfrsf22, Tnfrsf23, Tnfsf11, Tnip1, Tnk2, Tnpo1, Tnpo2,
Tnpo3, Tnrc6b, Tob1, Toe1, Togaram1, Tomm34, Tomm40, Tomm5, Tomm7, Top2a, Top2b, Top3b, Top6bl, Topbp1, Tor1aip2, Tor1b, Tox, Tox4, Tpd52l1, Tpd52l2, Tpgs2, Tph1, Tph2, Tpi1, Tpm3,
Tpp1, Tpp2, Tppp3, Tpr, Tpra1, Tprg1l, Tpx2, Tra2a, Tra2b, Trabd, Trabd2b, Traf2, Traf4, Traf6, Traf7, Trak2, Tram1, Trap1, Trappc1, Trappc10, Trappc13, Trappc14, Trappc2b, Trappc3, Trappc6b,
Trav17, Trav8d-2, Triap1, Trib1, Trim16, Trim23, Trim24, Trim28, Trim34a, Trim37, Trim44, Trim59, Trio, Trip11, Trip12, Trip4, Trmt10c, Trmt13, Trmt1l, Trmt2a, Trmt5, Trmt61a, Trp53, Trp53inp2, Trp53rka,
Trp53rkb, Trpc4ap, Trpv2, Trpv4, Trrap, Trub2, Tsc1, Tsc22d1, Tsc22d4, Tsen15, Tsfm, Tsg101, Tsga10, Tshz1, Tshz2, Tsku, Tsn, Tsnax, Tspan5, Tspyl2, Tssc4, Tssk6, Tstd3, Ttbk1, Ttc1,
Ttc14, Ttc21a, Ttc23, Ttc27, Ttc39a, Ttc39d, Ttc4, Ttc41, Ttc5, Ttc8, Ttc9, Ttc9c, Tti2, Ttll12, Ttll5, Ttll9, Ttpal, Tuba1b, Tuba4a, Tubb2a, Tubb4b, Tubg2, Tubgcp2, Tubgcp4, Tubgcp6,
Tufm, Tuft1, Tulp4, Tusc2, Tusc3, Tut1, Tvp23b, Twf1, Twnk, Txlng, Txn1, Txndc12, Txndc15, Txndc17, Txnip, Txnl1, Txnl4a, Txnl4b, Tysnd1, Tyw2, Tzmp1, U2af1, U2af1l4, U2surp, Uap1,
Uba3, Uba5, Uba52, Uba6, Ubac1, Ubac2, Ubald2, Ubap1, Ubb, Ubc, Ube2a, Ube2d2a, Ube2d3, Ube2e3, Ube2i, Ube2j2, Ube2l6, Ube2m, Ube2n, Ube2o, Ube2q1, Ube2ql1, Ube2t, Ube2v2, Ube3a,
Ube3b, Ube3c, Ube4a, Ubl4a, Ubl5, Ubl7, Ublcp1, Ubn1, Ubp1, Ubqln2, Ubr3, Ubr4, Ubxn11, Ubxn2b, Ubxn6, Ubxn7, Uchl5, Ufm1, Uggt1, Ugp2, Ugt1a6a, Ugt1a6b, Uhmk1, Uimc1, Ulbp1,
Ulk1, Ulk2, Ulk4, Umps, Unc119b, Unc13a, Unc13b, Unc45a, Ung, Upf2, Upk1a, Upp1, Upp2, Uprt, Uqcc1, Uqcc2, Uqcc3, Uqcrb, Uqcrc1, Uqcrq, Urb1, Urgcp, Urm1, Usb1, Use1,
Usf1, Usf2, Usp12, Usp14, Usp16, Usp21, Usp24, Usp30, Usp31, Usp34, Usp35, Usp36, Usp38, Usp42, Usp45, Usp47, Usp53, Utp23, Utp25, Utp3, Uvrag, Uvssa, Uxt, Vac14, Vamp1,
Vamp2, Vamp4, Vangl1, Vangl2, Vars2, Vash2, Vasp, Vat1l, Vax2, Vbp1, Vcf2, Vcl, Vcpip1, Vdac3, Vegfd, Vezt, Vgll4, Vim, Vit, Vkorc1, Vmp1, Vpreb1a, Vps11, Vps13a, Vps13d,
Vps18, Vps26c, Vps28, Vps33a, Vps35l, Vps36, Vps37d, Vps39, Vps41, Vps45, Vps4a, Vps50, Vps51, Vps72, Vrk1, Vsig10, Vtcn1, Vti1a, Vti1b, Vwa8, Vwc2l, Vwce, Vwf, Wars1, Wasf2,
Washc1, Washc2, Washc3, Wbp2, Wdfy1, Wdfy2, Wdhd1, Wdpcp, Wdr11, Wdr18, Wdr24, Wdr25, Wdr3, Wdr31, Wdr36, Wdr38, Wdr4, Wdr43, Wdr45, Wdr48, Wdr53, Wdr5b, Wdr70, Wdr75, Wdr76,
Wdr81, Wdr89, Wdsub1, Wdtc1, Whamm, Whr1, Wipf1, Wipf2, Wipi1, Wiz, Wnk1, Wrap53, Wsb1, Wsb2, Wwp2, Xbp1, Xiap, Xk, Xkr6, Xkr8, Xpc, Xpo1, Xpo5, Xpo6, Xrcc5,
Xrcc6, Xrn1, Xrn2, Xtbd1, Xxylt1, Yae1d1, Yap1, Yars1, Yars2, Yif1b, Yipf2, Yipf4, Yjefn3, Yju2, Ylpm1, Yme1l1, Ypel2, Ypel3, Ypel5, Yrdc, Ythdc1, Ythdf2, Ywhae, Ywhag, Ywhah,
Ywhaq, Yy1, Zbed4, Zbtb1, Zbtb11, Zbtb17, Zbtb18, Zbtb2, Zbtb21, Zbtb25, Zbtb3, Zbtb33, Zbtb34, Zbtb35, Zbtb37, Zbtb38, Zbtb40, Zbtb44, Zbtb49, Zbtb5, Zbtb7b, Zbtb8b, Zbtb8os, Zc2hc1a, Zc3h10,
Zc3h12b, Zc3h15, Zc3h3, Zc3hc1, Zcchc10, Zcchc14, Zcchc2, Zcchc4, Zcchc7, Zcchc9, Zcwpw1, Zdbf2, Zdhhc6, Zer1, Zfand3, Zfand4, Zfand5, Zfas1, Zfp1, Zfp105, Zfp109, Zfp11, Zfp111, Zfp112, Zfp119b,
Zfp13, Zfp143, Zfp160, Zfp182, Zfp184, Zfp207, Zfp219, Zfp229, Zfp235, Zfp236, Zfp26, Zfp277, Zfp280d, Zfp292, Zfp319, Zfp322a, Zfp326, Zfp36, Zfp362, Zfp365, Zfp367, Zfp36l1, Zfp36l2, Zfp384, Zfp386,
Zfp398, Zfp41, Zfp410, Zfp422, Zfp423, Zfp438, Zfp451, Zfp455, Zfp507, Zfp512, Zfp513, Zfp532, Zfp553, Zfp558, Zfp560, Zfp563, Zfp566, Zfp568, Zfp574, Zfp58, Zfp583, Zfp597, Zfp608, Zfp609, Zfp61,
Zfp617, Zfp622, Zfp623, Zfp64, Zfp644, Zfp653, Zfp661, Zfp663, Zfp664, Zfp687, Zfp689, Zfp692, Zfp703, Zfp704, Zfp706, Zfp729b, Zfp74, Zfp747, Zfp747l1, Zfp750, Zfp763, Zfp764, Zfp764l1, Zfp770, Zfp777,
Zfp786, Zfp788, Zfp800, Zfp809, Zfp839, Zfp850, Zfp866, Zfp933, Zfp935, Zfp938, Zfp942, Zfp945, Zfp956, Zfp958, Zfp959, Zfp961, Zfp994, Zfpl1, Zfpm1, Zfpm2, Zfx, Zgrf1, Zhx2, Zkscan1, Zkscan14,
Zkscan17, Zkscan3, Zkscan4, Zkscan5, Zkscan6, Zkscan8, Zmat1, Zmiz2, Zmpste24, Zmym1, Zmym4, Zmym5, Zmym6, Zmynd8, Znfx1, Zng1, Znhit1, Znhit3, Znhit6, Znrd2, Znrf1, Znrf2, Znrf3, Zpbp, Zpbp2,
Zranb2, Zrsr2, Zrsr2-ps1, Zscan12, Zscan22, Zscan25, Zscan26, Zscan29, Zswim4, Zup1, Zwilch, Zxdc, Zyg11b, Zzz3
